GO term: short-chain fatty acyl-CoA dehydrogenase activity
Species: Dictyostelium discoideum
Database: Gene Ontology annotations
Description: Catalysis of the reaction: a short-chain 2,3-saturated fatty acyl-CoA + H+ + oxidized [electron-transfer flavoprotein] = a short-chain (2E)-enoyl-CoA + reduced [electron-transfer flavoprotein]. A short-chain fatty acid has an aliphatic tail containing fewer than 6 carbons.
Identifier: GO:0016937
Synonyms: short-chain acyl CoA dehydrogenase; short-chain-acyl-CoA dehydrogenase activity
Parent terms: is a acyl-CoA dehydrogenase activity
Child terms with annotated genes: short-chain 2-methyl fatty acyl-CoA dehydrogenase activity (2); 3-methylbutanoyl-CoA dehydrogenase activity (1)
Aspect: molecular function
Evidence codes: IEA electronic annotation

Genes annotated directly (2):
- acad8 (acyl-CoA dehydrogenase): enables, IEA
- ivdA (isovaleryl-CoA dehydrogenase, mitochondrial): enables, IEA

Further genes annotated to more specific terms (1):
acadsb
